Organism: Homo sapiens
Source: DisGeNET, all sources
Class: Neoplastic Process

Score 0.3 or more (12):
AKT1, ALAD, CST3, CSTB, CTSL, HES1, NF2, PGR, PTEN, SMO, MLLT10, BAP1

Disease: Xanthomatous Meningioma
UMLS: C0457190
